Disease: autoimmune lymphoproliferative syndrome type 4
Species: Danio rerio
Database: Alliance of Genome Resources disease annotations
Description: An autoimmune lymphoproliferative syndrome that has material basis in somatic mutation in the NRAS gene or the KRAS gene on chromosome 12p12.
Identifier: DOID:0110117
Synonyms: ALPS4; ALPS type 4; ALPS type IV; autoimmune lymphoproliferative syndrome type IV; RALD; RAS-associated autoimmune leukoproliferative disease
Parent terms: is a autosomal dominant disease; is a autoimmune lymphoproliferative syndrome
Evidence codes: IEA electronic annotation

Associated genes (1):
- nras (NRAS proto-oncogene, GTPase): implicated via orthology, IEA based on NRAS (Hsa)
